Organism: Homo sapiens
Source: ChEA3 tissue library, muscle
Content: genes co-expressed with the factor in samples of this tissue

Co-expressed genes (300):
CTDNEP1, PDE4A, SLC38A3, WDTC1, TBC1D17, TMEM201, CARM1, CNKSR1, VPS4A, CAMTA2, RGMA, CUEDC1, D2HGDH, RXRA, SLC29A2, MAP2K7, DENND4B, CBX7, TECR, ARAF, SLC37A4, PRICKLE3, RASA4, FHOD1, KCNT1,
NLRX1, DMTN, DYRK1B, ZNF784, TESK1, SPATA2, KLHL38, ASB10, DEXI, CRAT, CLUH, MLXIP, LBX1, IPO13, COX6A2, AGPAT3, FHL3, PLA2G4F, LRRC20, RASA4B, FXYD1, SH2B2, TMEM150A, WDR62, FOXO4,
KCNA7, SCN1B, HOXC10, ATP2B2, RNF157, MEF2D, PLCD3, EPS15L1, NEURL1, CHMP6, TMEM143, DBNDD1, CHCHD10, PSMF1, DVL1, PDK2, TMEM52, TRIM7, KCNJ12, PPP1R1A, MAF1, ATP5F1D, MAP3K10, IMPA2, ADSS1,
RTN2, RNF123, ART1, ZNRF1, FAM53C, SLC27A1, FBXW4, POU6F1, NFIX, C6orf136, NFIC, TFEB, POLL, SEMA6C, ASB16, SP2, MYORG, INTS11, GAMT, PROB1, CACNG1, MYPOP, NOL3, MRPL38, SBK1,
PPM1J, CFAP46, ZNF358, CAMK2B, KEAP1, MOB2, FASTK, LMO1, TMEM94, CPTP, VWA7, ZNF524, KCNJ11, MYLK2, DGAT1, MAN2A2, RP11-291L22.9, MAPK12, UCKL1, ATG4D, TBX1, PHKG1, HIF1AN, FBXO31, ORAI1,
MDH2, TXNRD2, TOM1, PLPP7, MAU2, GPIHBP1, UBAC1, ZNF865, ST3GAL3, SSU72, EXOC3, NKAIN1, SLC17A7, HSF1, SNX20, DHPS, GSTM2, SEMA4D, ASB12, ECH1, ARHGEF15, DUSP26, ARHGEF10L, RNF10, TADA2B,
SYNPO, HEXD, DECR2, RSAD1, MN1, PNPLA7, MAPT, USP2, RASD2, PERM1, SLC24A3, MED25, FAM50B, STAC3, HDAC11, CACNG6, CHRNA10, PTGDR2, FBRSL1, ZNF76, PGAM2, EEFSEC, PABPC4, CIROZ, SNRNP35,
PCIF1, ACADS, CIMAP1D, TMOD4, FAAH, LRRC14B, SYPL2, TRAPPC9, TOB2, SLC6A8, SHISA4, NFATC1, NR1H2, TRIP10, SLC35A4, OR7E47P, GPR157, H1-9P, PEX5, AAMDC, TLE2, METTL25B, IFRD2, FLII, STIM1,
UBL7, SLC2A4RG, BCL7B, TEF, CCM2L, QDPR, SGCA, GYS1, MAOB, ILRUN, MACROD1, THRA, MAP2K3, MTG2, RMND5B, FRS3, CA4, LDHD, ATP2A1, EEF1A2, UBOX5, SPSB3, NATD1, PLEKHM2, COQ9,
MYBPC2, TUBA4A, TAFAZZIN, CLCN1, CDK11B, KIF1C, VPS52, DGKZ, SHARPIN, PARVB, MLLT6, MLXIPL, SLC48A1, CIMIP2B, UBE2D4, FAM89B, DYNLL2, UBL4A, ASPSCR1, PGPEP1L, CMBL, PEBP4, SIRT3, NDRG2, TMEM11,
DCUN1D2, NHERF2, HSF4, GOLGA7B, DBNDD2, HHATL, DNASE1L1, TCF15, ACADVL, OPLAH, METTL22, FBP2, SPDYE3, TCAP, UBALD2, ALDH1L1, BTBD6, TCEA3, P2RY2, ARX, STUB1, AKT1S1, FAM78B, PACS2, THAP4,
RANBP10, TNNC2, CELSR2, LINGO4, SYNGR2, MAMSTR, LSM10, C19orf47, SNAI3, SCN4B, IQSEC2, GOT2, GSTM4, MVB12B, PLCD4, FYCO1, HIRIP3, AGAP2, CCDC28B, STK25, SMTNL2, NOS1, HOXA10, RITA1, NOTUM

Transcription factor: ZNF341 (zinc finger protein 341)
